# GO0005509 calcium ion binding

Organism: Homo sapiens
Source: miEAA, miRWalk GO mature

microRNAs (195):
hsa-miR-135b-5p, hsa-miR-449c-5p, hsa-miR-19a-3p, hsa-miR-19b-3p, hsa-miR-7-5p, hsa-miR-545-3p, hsa-miR-23b-3p, hsa-miR-151a-3p, hsa-miR-29b-3p, hsa-miR-1226-3p, hsa-miR-421, hsa-miR-542-5p, hsa-miR-32-5p, hsa-miR-143-3p, hsa-miR-132-3p, hsa-miR-33a-5p, hsa-miR-320c, hsa-miR-338-5p, hsa-miR-148b-5p, hsa-miR-425-3p, hsa-miR-326, hsa-miR-20b-5p, hsa-miR-29a-3p, hsa-miR-744-5p, hsa-miR-760,
hsa-miR-766-3p, hsa-miR-940, hsa-miR-181d-5p, hsa-miR-26b-3p, hsa-miR-330-5p, hsa-miR-99a-5p, hsa-miR-365a-3p, hsa-miR-181c-3p, hsa-let-7d-5p, hsa-miR-103a-3p, hsa-miR-24-3p, hsa-miR-425-5p, hsa-miR-375-3p, hsa-miR-92b-3p, hsa-miR-149-5p, hsa-miR-449a, hsa-miR-18a-5p, hsa-let-7f-5p, hsa-miR-27b-5p, hsa-miR-532-3p, hsa-miR-15b-5p, hsa-miR-204-5p, hsa-miR-342-3p, hsa-miR-1301-3p, hsa-miR-500a-3p,
hsa-miR-181b-5p, hsa-miR-590-3p, hsa-miR-9-5p, hsa-miR-221-3p, hsa-miR-181c-5p, hsa-miR-218-5p, hsa-miR-17-5p, hsa-miR-296-3p, hsa-miR-455-3p, hsa-miR-516a-3p, hsa-miR-101-3p, hsa-miR-18a-3p, hsa-miR-140-5p, hsa-miR-423-5p, hsa-miR-31-5p, hsa-miR-1-3p, hsa-miR-34b-3p, hsa-let-7c-5p, hsa-let-7g-5p, hsa-miR-146b-5p, hsa-miR-126-3p, hsa-miR-935, hsa-miR-615-3p, hsa-miR-145-5p, hsa-miR-744-3p,
hsa-miR-30d-5p, hsa-miR-16-5p, hsa-let-7b-3p, hsa-miR-423-3p, hsa-miR-30c-5p, hsa-miR-144-3p, hsa-miR-1914-3p, hsa-miR-320a-3p, hsa-miR-197-3p, hsa-miR-211-5p, hsa-miR-206, hsa-miR-10b-5p, hsa-miR-34a-5p, hsa-miR-148a-3p, hsa-miR-324-3p, hsa-miR-205-5p, hsa-miR-196b-5p, hsa-miR-769-5p, hsa-miR-30a-5p, hsa-miR-92a-3p, hsa-miR-106b-5p, hsa-miR-130b-5p, hsa-miR-378a-3p, hsa-miR-23a-3p, hsa-miR-1260b,
hsa-miR-96-5p, hsa-miR-186-5p, hsa-miR-125a-5p, hsa-miR-616-3p, hsa-miR-671-5p, hsa-miR-524-5p, hsa-miR-34c-5p, hsa-miR-30e-3p, hsa-miR-185-5p, hsa-miR-516a-5p, hsa-miR-15a-5p, hsa-miR-155-5p, hsa-miR-193b-3p, hsa-miR-146a-5p, hsa-miR-138-5p, hsa-miR-1229-3p, hsa-miR-191-5p, hsa-miR-454-3p, hsa-miR-338-3p, hsa-let-7a-5p, hsa-miR-196a-5p, hsa-miR-3200-3p, hsa-miR-194-5p, hsa-miR-25-3p, hsa-miR-223-3p,
hsa-miR-520a-3p, hsa-miR-1249-3p, hsa-miR-10a-5p, hsa-miR-340-5p, hsa-miR-346, hsa-miR-652-3p, hsa-let-7e-5p, hsa-miR-93-5p, hsa-miR-1303, hsa-mir-31, hsa-miR-337-3p, hsa-miR-373-3p, hsa-miR-324-5p, hsa-miR-29c-3p, hsa-miR-30e-5p, hsa-miR-26a-5p, hsa-miR-181a-5p, hsa-miR-17-3p, hsa-miR-200a-3p, hsa-miR-1910-5p, hsa-miR-335-5p, hsa-miR-378a-5p, hsa-miR-141-3p, hsa-miR-27b-3p, hsa-miR-129-5p,
hsa-miR-125b-5p, hsa-miR-505-3p, hsa-miR-330-3p, hsa-miR-26b-5p, hsa-let-7b-5p, hsa-miR-215-5p, hsa-miR-548b-3p, hsa-miR-192-5p, hsa-miR-484, hsa-miR-100-5p, hsa-miR-191-3p, hsa-miR-122-5p, hsa-miR-1180-3p, hsa-miR-339-5p, hsa-miR-153-3p, hsa-miR-877-3p, hsa-miR-133a-3p, hsa-miR-130b-3p, hsa-miR-769-3p, hsa-miR-200c-3p, hsa-miR-30a-3p, hsa-miR-489-3p, hsa-miR-877-5p, hsa-miR-30b-5p, hsa-miR-27a-3p,
hsa-miR-150-5p, hsa-miR-128-3p, hsa-miR-20a-5p, hsa-miR-331-3p, hsa-miR-93-3p, hsa-miR-142-3p, hsa-miR-28-5p, hsa-miR-124-3p, hsa-miR-21-5p, hsa-miR-98-5p, hsa-miR-107, hsa-miR-361-5p, hsa-miR-222-3p, hsa-miR-130a-3p, hsa-miR-148b-3p, hsa-miR-182-5p, hsa-miR-125b-2-3p, hsa-miR-183-5p, hsa-miR-374b-5p, hsa-miR-106a-5p
